glomus development
Macaca mulatta, Gene Ontology annotations

The progression of the glomus over time from its initial formation until its mature state. The glomus forms from the splanchnic intermediate mesoderm and is the vascularized filtration unit, filtering the blood before it enters the tubules. The glomus is external to the nephron and extends over more than one body segment.

Identifier: GO:0072013
Synonyms: pronephric glomus development
Parent terms: is a animal gross anatomical part developmental process; part of pronephros development
Aspect: biological process
Evidence codes: IEA electronic annotation

Genes annotated directly (1):
- WT1 (WT1 transcription factor): involved in, IEA
